# 12037678-Table3

Organism: Homo sapiens
Source: Harmonizome dataset GeneSigDB Published Gene Signatures
Set type: PubMedID
Association: gene-PubMedID associations by PubMedID of publication reporting gene signature
Measurement: association by data aggregation

Genes (15):
KCND2 PDE8A DR1 EDNRA SULF1 HSPA1B GDF10 COL11A1 RBBP4 MSTN SLC15A2 ALOX5AP KDM1A CDO1 JUN

Study: PMID:12037678
Link: http://genesigdb.org/genesigdb/signaturedetail.jsp?signatureId=12037678-Table3
